# microtubule motor activity

Organism: Danio rerio
Source: Gene Ontology annotations
Aspect: molecular function
Evidence codes: IBA biological aspect of ancestor; IEA electronic annotation

A motor activity that generates movement along a microtubule, driven by ATP hydrolysis.

Genes annotated directly: enables, IEA (36):
- cenpe (centromere protein E)
- kif11 (kinesin family member 11)
- kif13a (kinesin family member 13A)
- kif14 (kinesin family member 14)
- kif15 (kinesin family member 15)
- kif16ba (kinesin family member 16Ba)
- kif16bb (kinesin family member 16Bb)
- kif17 (kinesin family member 17)
- kif19 (kinesin family member 19)
- kif1aa (kinesin family member 1Aa)
- kif1ab (kinesin family member 1Ab)
- kif1b (kinesin family member 1B)
- kif1ca (kinesin family member 1C, a)
- kif20bb (kinesin family member 20Bb)
- kif21b (kinesin family member 21B)
- kif26aa (kinesin family member 26Aa)
- kif26ab (kinesin family member 26Ab)
- kif26ba (kinesin family member 26Ba)
- kif26bb (kinesin family member 26Bb)
- kif28 (kinesin family member 28)
- kif3ca (kinesin family member 3Ca)
- kif5aa (kinesin family member 5A, a)
- kif5ab (kinesin family member 5A, b)
- kif5ba (kinesin family member 5B, a)
- kif5bb (kinesin family member 5B, b)
- kif5c (kinesin family member 5C)
- kif6 (kinesin family member 6)
- kif9 (kinesin family member 9)
- kifc1 (kinesin family member C1)
- kifc3 (kinesin family member C3)
- kifl (kinesin family-like)
- si:cabz01066312.1 (si:cabz01066312.1)
- si:ch211-257p13.3 (si:ch211-257p13.3)
- si:ch73-375g18.1 (si:ch73-375g18.1)
- si:dkey-26i13.8 (si:dkey-26i13.8)
- stard9 (StAR-related lipid transfer (START) domain containing 9)

Genes annotated directly: enables, IEA; IBA (14):
kif13ba, kif13bb, kif20a, kif20ba, kif21a, kif22, kif23, kif25, kif2a, kif2c, kif3a, kif3b, kif3cb, kif7

Further genes annotated to more specific terms (14):
dnah1, dnah10, dnah12, dnah2, dnah3, dnah5, dnah5l, dnah6, dnah7, dnah9, dnah9l, dnhd1, dync2h1, si:dkey-233k19.3

Identifier: GO:0003777
Synonyms: ATP-dependent microtubule motor activity
Parent terms: is a cytoskeletal motor activity; is a polypeptide conformation or assembly isomerase activity; is a ATP-dependent activity
Child terms with annotated genes: minus-end-directed microtubule motor activity (14); plus-end-directed microtubule motor activity (9)
